Compound: QUINESTROL
Species: Homo sapiens
Database: DGIdb

Targets (5):
- ATXN2 (ataxin 2): DTC
- ESR1 (estrogen receptor 1): agonist; ChEMBL, TEND, TTD, TdgClinicalTrial
- ESR2 (estrogen receptor 2): agonist; ChEMBL
- GMNN (geminin DNA replication inhibitor): DTC
- IDH1 (isocitrate dehydrogenase (NADP(+)) 1): DTC
